Organism: Homo sapiens
Source: Harmonizome dataset GWASdb SNP-Phenotype Associations
Set type: phenotype
Association: gene-phenotype associations by manual GWAS curation
Measurement: genetic association by data aggregation from genome-wide association and other genetic association studies

Genes (45):
TSHR, TSBP1, C1QTNF6, SLAMF6, HLA-J, TCF19, CCHCR1, ABCF1, MUC22, FCRL3, ITPR3, MOG, CEP128, DDX39B, TG, FCRL1, RAC2, TNF, CEP43, NELFE, SLA, TAP2, RNASET2, CD5L, BACH2,
ABO, FCRL2, CFB, CALD1, LACTB, SLC4A4, VAV1, TASP1, IGF2BP3, CCN4, STAC, RTKN2, CSMD3, RIN2, CNTNAP2, KALRN, RNF144A, CIPC, ACSF3, IRF2BPL

Gene list: graves disease
An autoimmune disease of endocrine system that involves production of excessive amount of thyroid hormones, located_in thyroid gland. (Human Disease Ontology, DOID_12361)
Link: http://jjwanglab.org/gwasdb/gwasdb2/gwasdb2/go_trait/HP:0100647
